very-long-chain enoyl-CoA reductase activity
Sus scrofa, Gene Ontology annotations

Catalysis of the reaction: a very-long-chain 2,3-saturated fatty acyl-CoA + NADP+ = a very-long-chain (2E)-enoyl-CoA + H+ + NADPH. This reaction is the fourth (reduction) step of the four-step fatty acid elongation cycle in the endoplasmic reticulum that extends fatty acids of C-16 or longer with an additional 2-C unit.

Identifier: GO:0102758
Parent terms: is a oxidoreductase activity, acting on the CH-CH group of donors, NAD or NADP as acceptor
Aspect: molecular function
Evidence codes: IBA biological aspect of ancestor

Genes annotated directly (2):
- TECR (trans-2,3-enoyl-CoA reductase): enables, IBA
- TECRL (trans-2,3-enoyl-CoA reductase like): enables, IBA
